# Flank Pain

Organism: Homo sapiens
Source: Rat Genome Database disease ontology annotations
Evidence codes: IAGP association of genotype and phenotype

Pain emanating from below the RIBS and above the ILIUM.

Genes annotated directly (1):
- PKD1 (polycystin 1, transient receptor potential channel interacting): IAGP from ClinVar PMID:25741868

Identifier: DOID:9008507
Synonyms: Flank Pains; Left Flank Pain; Left Flank Pains; Right Flank Pain; Right Flank Pains
Parent terms: is a Pain
